microRNA set: Eukaryotic Translation Initiation
Species: Homo sapiens
Database: miEAA, miRPathDB Reactome mature

microRNAs (39):
hsa-miR-125b-5p, hsa-miR-4477a, hsa-miR-99b-3p, hsa-miR-615-3p, hsa-miR-149-5p, hsa-miR-16-5p, hsa-miR-1260b, hsa-miR-6828-3p, hsa-miR-410-5p, hsa-miR-8067, hsa-miR-652-3p, hsa-miR-186-5p, hsa-miR-6508-5p, hsa-miR-766-3p, hsa-miR-1180-3p, hsa-miR-323b-5p, hsa-miR-1256, hsa-miR-6717-5p, hsa-miR-31-5p, hsa-miR-1250-5p, hsa-miR-4433a-5p, hsa-let-7a-5p, hsa-miR-218-5p, hsa-miR-100-5p, hsa-miR-505-5p,
hsa-miR-193b-3p, hsa-miR-4464, hsa-miR-423-3p, hsa-miR-324-3p, hsa-miR-744-5p, hsa-miR-484, hsa-miR-22-3p, hsa-miR-99a-5p, hsa-miR-4748, hsa-miR-494-5p, hsa-miR-18a-3p, hsa-miR-17-3p, hsa-miR-331-3p, hsa-miR-92a-3p
